Hypersplenism
Homo sapiens, DisGeNET, all sources

UMLS: C0020532
Class: Disease or Syndrome

Score 0.3 or more (1):
FAS

Score 0.1 to 0.3 (9):
- SMPD1 (sphingomyelin phosphodiesterase 1)
- FASLG (Fas ligand)
- CASP10 (caspase 10)
- SCARB2 (scavenger receptor class B member 2)
- GBA1 (glucosylceramidase beta 1)
- HBB (hemoglobin subunit beta)
- PRKCD (protein kinase C delta)
- RASGRP1 (RAS guanyl releasing protein 1)
- ITCH (itchy E3 ubiquitin protein ligase)

Score below 0.1, mostly text-mined (12):
- THPO (thrombopoietin)
- F2 (coagulation factor II, thrombin)
- GPT (glutamic--pyruvic transaminase)
- IL1A (interleukin 1 alpha)
- IL17A (interleukin 17A)
- CXCL10 (C-X-C motif chemokine ligand 10)
- PIK3R1 (phosphoinositide-3-kinase regulatory subunit 1)
- RELA (RELA proto-oncogene, NF-kB subunit)
- SYT1 (synaptotagmin 1)
- GORASP1 (golgi reassembly stacking protein 1)
- WNK1 (WNK lysine deficient protein kinase 1)
- MIR615 (microRNA 615)
